Organism: Saccharomyces cerevisiae S288C
Source: Saccharomyces Genome Database phenotype annotations

Genes whose perturbation gives this phenotype (1):
- ARR3 (Arr3p): overexpression, classical genetics PMID:20655873

Phenotype: resistance to chemicals: increased (antimonite)
Parent terms: is a resistance to chemicals: increased
